Organism: Homo sapiens
Source: Gene Ontology annotations
Aspect: biological process
Evidence codes: IDA direct assay; IEA electronic annotation

Genes annotated directly (1):
- NNMT: involved in, IDA PMID:21823666; IDA PMID:8182091; IEA

GO term: nicotinamide metabolic process
The chemical reactions and pathways involving nicotinamide, pyridine-3-carboxamide, the amide of nicotinic acid. It is a member of the B complex of vitamins and occurs widely in living organisms.
Identifier: GO:0006769
Synonyms: nicotinamide metabolism
Parent terms: is a alkaloid metabolic process; is a pyridine-containing compound metabolic process
